Phenotype: Increased compartment pressure
Species: Homo sapiens
Database: Human Phenotype Ontology gene annotations
Description: intracompartmental pressure (ICP) over 30 mmHg. Acute compartment syndrome occurs when there is increased pressure within a closed osteofascial compartment, resulting in impaired local circulation. Acute compartment syndrome is considered a surgical emergency since, without proper treatment, it can lead to ischemia and eventually necrosis. Generally, acute compartment syndrome is considered a clinical diagnosis. However, ICP over 30 mmHg can be used as a threshold to aid in diagnosis.
Identifier: HP:6001172
Parent terms: is a Abnormal muscle physiology

Genes with this phenotype in their diseases (1):
- TNXB (tenascin XB): Classical-like Ehlers-Danlos syndrome type 1 (ORPHA:230839, very rare)
